Organism: Homo sapiens
Source: ChEA3 tissue library, lung
Content: genes co-expressed with the factor in samples of this tissue

Co-expressed genes (300):
CD96, P2RY10, RP11-705C15.2, RHOH, TRBC1, PTPN22, STK4, CAMK4, SKAP1, STAT4, IL2RG, PYHIN1, KLHL28, CYTIP, SP140, GABPB1, LY9, ZNF800, SH2D1A, SNAI3, OXNAD1, RAC2, BTG1, GNG2, TRAT1,
HERPUD2, BORCS5, SH2D2A, RP11-75L1.2, ACAP1, LCK, CD2, CLEC2D, RP11-23J18.1, SYTL3, CDC42SE2, SNX20, IL21R, CEP85L, C3orf38, PPP3CC, TRBC2, STK17A, FYN, TOMM20P2, RSBN1, CRLF3, DEF6, P2RY8, PLEKHF1,
CXCR4, MATK, ITGA4, TDP1, CD3E, CD48, TRGC2, PRKCH, PTPRC, CLEC2B, RPS6P25, TRAC, RASAL3, RNF4, CDC14A, TRGV7, GATA3, ITGB7, KLRB1, THEMIS, EOMES, IKZF1, PVRIG, AOAH, ZNF14,
ZNF831, CXCR6, PTPN7, GPR171, APBB1IP, APOBEC3G, PSTPIP1, SAMD3, NKG7, TBCC, SASH3, SCML4, ARHGAP9, CYFIP2, DUSP2, PTPN4, ID2, MCUB, IGHV1OR15-1, RP11-294C11.4, EVI2A, C21orf91, KLRK1, STK17B, TRGC1,
TOX, CCSER2, LIME1, PARP8, RP11-333E13.2, RASGRP1, PTPRCAP, PRKCQ, JAKMIP1, TRAF3IP3, IL2RB, NCR3, CST7, CBLL1, ZFYVE28, ADGRG5, KLRC4, INPP5D, LEPROTL1, CD69, ARHGAP15, CD53, AP000304.12, SELPLG, RORA,
GZMH, RAPGEF6, FGD3, CD5, KLRA1P, EXOC2, UBASH3A, LPXN, CD6, PIK3IP1, KLF12, XCL2, FASLG, MAP4K1, BUB3, CRTAM, RLF, GPR174, KLRG1, ZNF136, IGFLR1, DUX4L50, AC013264.1, HNRNPLL, ANKRD44,
IL27RA, DCP1B, ATF7IP, ICOS, S1PR4, HCST, TRGV5, GPR18, PTGER4, CBLB, IL9R, PAXX, TMEM131L, ZNF654, ZNF410, CD247, RNF166, CCL4, CCNH, SIAH2, PNRC1, NSMCE3, KCNA3, DCAF1, ITK,
CD200R1, TRGV9, SLF1, PEBP1P3, LSP1, TAP1, APOBEC3H, ARAP2, PPP2R5C, PRDM1, ITM2A, SEPTIN1, CD8B, CORO1A, SIT1, IFITM1, TRBV7-9, RASSF1, CD8A, SLA, SOCS1, ARHGAP25, BATF, ICAM3, BCL11B,
SAP30, RRN3P2, SP4, LTB, BAK1, PTGES3P2, PTGER2, KMT2E, FCMR, TBX21, RASSF5, ZC3HAV1, TRAV8-3, TERF2IP, CXCR3, CD7, TCF7, TRAF6, LCP1, ARHGEF3, TBC1D10C, SLAMF1, NELL2, ARF6, TRGV2,
PRF1, GIMAP1-GIMAP5, CXorf38, DUSP10, GIMAP7, FNBP1, RGS1, CREM, CTSW, LAG3, PITPNC1, ADA, LEF1, GFI1, RUNX3, RESF1, GPR65, CD8B2, TOPORS, SARAF, TIGIT, CALHM2, RCSD1, GYPC, ZAP70,
RAB8B, SLC7A5P1, IL16, CMC1, TRGV8, RETREG3, ZNF394, CD3D, CTC-432M15.3, TNFSF8, HELQ, ZNF79, TAGAP, ANTXRLP1, PTGDR, KLRC1, RNF2, CD3G, NFATC2, ZNF256, RNF34, BMAL1, GZMM, RP4-583P15.14, MORC3,
KLRC3, KLRC4-KLRK1, SMG1P2, IPCEF1, FOXN2, ORAI1, CARINH, TRGV4, LRRC8C, GNGT2, ELF1, BLOC1S4, ZNF324, ITGAE, GZMA, RUNX2, AL513412.1, IL12RB2, GZMB, LYSMD2, ZNF250, HENMT1, TRAV23DV6, CD52, SLAMF7

Transcription factor: ZNF699 (zinc finger protein 699)
